MTHFD2
Homo sapiens, miEAA, miRTarBase mature

microRNAs (120):
hsa-miR-1324, hsa-miR-576-3p, hsa-miR-6795-5p, hsa-miR-1-3p, hsa-miR-548f-5p, hsa-miR-548l, hsa-miR-204-3p, hsa-miR-30d-3p, hsa-miR-302c-5p, hsa-miR-6511a-5p, hsa-miR-501-5p, hsa-miR-7109-5p, hsa-miR-548j-5p, hsa-miR-3622b-5p, hsa-miR-6746-5p, hsa-miR-30a-3p, hsa-miR-1910-5p, hsa-miR-7977, hsa-miR-6506-5p, hsa-miR-4277, hsa-miR-4447, hsa-miR-548o-5p, hsa-miR-3165, hsa-miR-650, hsa-miR-5683,
hsa-miR-20b-3p, hsa-miR-548k, hsa-miR-2467-3p, hsa-miR-548n, hsa-miR-4650-5p, hsa-miR-548d-5p, hsa-miR-4477a, hsa-miR-548w, hsa-miR-6880-5p, hsa-miR-548au-5p, hsa-miR-6771-5p, hsa-miR-548ay-5p, hsa-miR-548x-5p, hsa-miR-548ap-5p, hsa-miR-548h-5p, hsa-miR-328-5p, hsa-miR-382-5p, hsa-miR-548i, hsa-miR-6735-3p, hsa-miR-548ak, hsa-miR-8485, hsa-miR-3619-5p, hsa-miR-548a-5p, hsa-miR-3192-5p, hsa-miR-34a-3p,
hsa-miR-548bb-5p, hsa-miR-548y, hsa-miR-548aq-5p, hsa-miR-4687-5p, hsa-miR-6134, hsa-miR-548ab, hsa-miR-9-5p, hsa-miR-2276-5p, hsa-miR-500a-5p, hsa-miR-548am-5p, hsa-miR-29c-3p, hsa-miR-326, hsa-miR-5584-3p, hsa-miR-455-3p, hsa-miR-186-5p, hsa-miR-4433a-3p, hsa-miR-4472, hsa-miR-625-5p, hsa-miR-4257, hsa-miR-4643, hsa-miR-3612, hsa-miR-548ar-5p, hsa-miR-421, hsa-miR-500a-3p, hsa-miR-548as-5p,
hsa-miR-1910-3p, hsa-miR-4314, hsa-miR-30e-5p, hsa-miR-3668, hsa-miR-4646-5p, hsa-miR-5588-3p, hsa-miR-495-5p, hsa-miR-4768-3p, hsa-miR-568, hsa-miR-548ae-5p, hsa-miR-548av-5p, hsa-miR-214-3p, hsa-miR-548p, hsa-miR-619-5p, hsa-miR-425-3p, hsa-miR-16-5p, hsa-miR-501-3p, hsa-miR-30d-5p, hsa-miR-922, hsa-miR-548ad-5p, hsa-miR-4670-3p, hsa-miR-548as-3p, hsa-miR-8071, hsa-miR-559, hsa-miR-2114-5p,
hsa-miR-6885-5p, hsa-miR-548b-5p, hsa-miR-548aj-5p, hsa-miR-3617-3p, hsa-miR-5196-5p, hsa-miR-761, hsa-miR-30e-3p, hsa-miR-330-5p, hsa-miR-6844, hsa-miR-8054, hsa-miR-6887-5p, hsa-miR-4291, hsa-miR-4747-5p, hsa-miR-155-5p, hsa-miR-548g-5p, hsa-miR-502-3p, hsa-miR-92a-2-5p, hsa-miR-1827, hsa-miR-6804-3p, hsa-miR-548c-5p
